# cerebellum vermis lobule V

Organism: Mus musculus
Source: Alliance of Genome Resources curated wild-type expression
Aspect: anatomical structure

Genes expressed here (11):
- Nrgn (neurogranin): (TS28, immunohistochemistry) PMID:21592321
- Aldoc (aldolase C, fructose-bisphosphate): (TS28, immunohistochemistry) PMID:23780826
- Foxp2 (forkhead box P2): (TS28, immunohistochemistry) PMID:38251865; (TS27, immunohistochemistry) PMID:38251865
- Cntn1 (contactin 1): (TS27, immunohistochemistry) PMID:25820347
- Sst (somatostatin): (TS28, immunohistochemistry) PMID:11780120
- Fgf10 (fibroblast growth factor 10): (TS28, RNA in situ) PMID:19544582
- Acp2 (acid phosphatase 2, lysosomal): (TS28, immunohistochemistry) PMID:23780826
- Pcdh10 (protocadherin 10): (TS28, knock-in reporter) PMID:28542916
- Fgf3 (fibroblast growth factor 3): (TS28, RNA in situ) PMID:19544582; (TS27, RNA in situ) PMID:19544582
- Cdkn1b (cyclin dependent kinase inhibitor 1B): (TS28, immunohistochemistry) PMID:25288019
- Calb1 (calbindin 1): (TS28, immunohistochemistry) PMID:38251865

Identifier: EMAPA:35230
Parent terms: is a cerebellum vermis lobule
